Organism: Caenorhabditis elegans
Source: Gene Ontology annotations
Aspect: biological process
Evidence codes: IGI genetic interaction; IMP mutant phenotype

Genes annotated directly (11):
- pat-3 (Integrin beta pat-3): involved in, IGI with let-60 PMID:28135265
- tln-1 (FERM domain-containing protein;I/LWEQ domain-containing protein;Talin central domain-containing protein): involved in, IGI with let-60 PMID:28135265
- lip-1 (Dual specificity protein phosphatase lip-1): involved in, IGI with dep-1 PMID:28135265
- hlh-8 (Twist-related protein): involved in, IMP PMID:21307099
- pat-2 (Integrin alpha pat-2): involved in, IGI with let-60 PMID:28135265
- let-60 (Ras protein let-60): involved in, IMP PMID:20230814; IGI with dep-1 PMID:28135265; IGI with tln-1 PMID:28135265; IGI with pat-2 PMID:28135265; 1 more
- bed-3 (Zinc finger BED domain-containing protein 3): involved in, IMP PMID:20066102
- let-765 (Protein strawberry notch homolog): involved in, IGI with let-23 PMID:20230814; IGI with lin-3 PMID:20230814; IMP PMID:20230814
- let-23 (Receptor tyrosine-protein kinase let-23;receptor protein-tyrosine kinase): involved in, IMP PMID:20230814
- dep-1 (Receptor-type tyrosine-protein phosphatase dep-1): involved in, IGI with let-60 PMID:28135265; IGI with lip-1 PMID:28135265
- hpl-2 (Chromobox protein homolog hpl-2): involved in, IMP PMID:19064713; IGI with his-24 PMID:23028351

GO term: vulval cell fate specification
The process in which a cell becomes capable of differentiating autonomously into a nematode vulval cell in an environment that is neutral with respect to the developmental pathway; upon specification, the cell fate can be reversed. In nematodes, the vulva is formed from ventral epidermal cells during larval stages to give rise to a fully formed adult vulva, which is the egg-laying organ of female and hermaphrodite nematodes.
Identifier: GO:0072327
Parent terms: is a cell fate specification; part of vulval cell fate commitment
